microRNA set: MTRF1
Species: Homo sapiens
Database: miEAA, NPInter mature

microRNAs (6):
- hsa-miR-30e-3p
- hsa-miR-219a-5p
- hsa-miR-30d-3p
- hsa-miR-485-3p
- hsa-miR-6884-5p
- hsa-miR-30b-3p
